# Dihydrorotenone

Organism: Homo sapiens
Source: DSigDB
Evidence: ChEMBL activity

Targets (2):
- ATAD5 (ATPase family AAA domain containing 5): Potency 58.0 nM
- NFE2L2 (NFE2 like bZIP transcription factor 2): Potency 290.9 nM
